Relations of Homo sapiens MGAT4B in MSigDB transcription factor motif sets, through Pathway Commons

MGAT4B has its expression controlled by DBP; FOXA1; FOXF2; FOXO4; GTF3A; NKX2-1; POU3F1; RFX1; SP1; TCF3; YY1.